microRNA set: monovalent inorganic cation transmembrane transporter activity
Species: Mus musculus
Database: miEAA, miRPathDB GO Molecular function mature

microRNAs (10):
mmu-miR-1983, mmu-miR-1b-3p, mmu-miR-3097-5p, mmu-miR-323-3p, mmu-miR-33-5p, mmu-miR-3470b, mmu-miR-412-3p, mmu-miR-471-3p, mmu-miR-488-3p, mmu-miR-669g
